microRNA set: chloride-activated potassium channel activity (GO:0070089)
Species: Mus musculus
Database: miEAA, GO Annotations indirect mature

microRNAs (2):
mmu-miR-136-5p, mmu-miR-301b-3p
